Fungal Cell membrane ergosterol (Fung CME)
Therapeutic Target Database, successful target



Drugs by highest clinical status
Approved: Amphotericin B (modulator); Nystatin (modulator); Candicidin (modulator)
